# AKR1C1-IN-1

Organism: Homo sapiens
Source: Probes & Drugs

Targets (4):
- AKR1C1 (aldo-keto reductase family 1 member C1): biochemical pActivity 8.12; cellular pActivity 6.34
- AKR1C2 (aldo-keto reductase family 1 member C2): biochemical pActivity 7.06
- AKR1C3 (aldo-keto reductase family 1 member C3): biochemical pActivity 5.38
- AKR1C4 (aldo-keto reductase family 1 member C4): biochemical pActivity 4.74
